Relations of Homo sapiens NADK in curated interaction databases, through Pathway Commons

NADK interacts with AGAP1 (IntAct/BioGRID) [PMID 27173435]; ANKRD34A (IntAct/BioGRID) [PMID 27173435]; BICD1 (BioGRID) [PMID 28718761]; CAMSAP2 (IntAct/BioGRID) [PMID 27173435]; CBY1 (IntAct/BioGRID) [PMID 27173435]; CDC25B (IntAct/BioGRID) [PMID 27173435]; CDC25C (IntAct/BioGRID) [PMID 27173435]; CDK16 (IntAct/BioGRID) [PMID 27173435]; CEBPZ (HPRD) [PMID 16189514]; CGN (IntAct/BioGRID) [PMID 27173435]; CRY2 (IntAct/BioGRID) [PMID 32296183]; CUL3 (BioGRID) [PMID 35563538]; DCLK1 (IntAct/BioGRID) [PMID 27173435]; DENND1A (IntAct/BioGRID) [PMID 27173435]; DENND4C (IntAct/BioGRID) [PMID 27173435]; EEF1G (IntAct/BioGRID/HPRD) [PMID 16169070]; EIF4E2 (IntAct/BioGRID) [PMID 27173435]; EP300 (BioGRID) [PMID 33742100]; FAM110A (IntAct/BioGRID) [PMID 27173435]; FAM110B (IntAct/BioGRID) [PMID 27173435]; FAM124B (IntAct/BioGRID) [PMID 32296183]; FAM53C (IntAct/BioGRID) [PMID 27173435]; GAB2 (IntAct/BioGRID) [PMID 27173435]; GDI1 (BioGRID) [PMID 33961781]; GIGYF1 (IntAct/BioGRID) [PMID 27173435].
NADK interacts with GIGYF2 (IntAct/BioGRID) [PMID 27173435]; GLRX3 (IntAct/BioGRID) [PMID 16189514]; GRB2 (IntAct/BioGRID) [PMID 18230642, 18624398]; HDAC4 (IntAct/BioGRID) [PMID 27173435]; INPP5E (IntAct/BioGRID) [PMID 27173435]; KCTD3 (IntAct/BioGRID) [PMID 27173435]; KIF13B (IntAct/BioGRID) [PMID 27173435]; KIF1C (IntAct/BioGRID) [PMID 27173435]; KSR1 (IntAct/BioGRID) [PMID 27173435]; LIMA1 (IntAct/BioGRID) [PMID 27173435]; LNX1 (IntAct/BioGRID/HPRD) [PMID 16189514, 29892012, 32296183]; LPIN3 (IntAct/BioGRID) [PMID 27173435]; LRFN1 (IntAct/BioGRID) [PMID 27173435]; MAGI1 (IntAct/BioGRID) [PMID 27173435]; MAP3K21 (IntAct/BioGRID) [PMID 27173435]; MAPKAP1 (IntAct/BioGRID) [PMID 27173435]; MAST3 (IntAct/BioGRID) [PMID 27173435]; MOV10 (BioGRID) [PMID 22658674]; MTMR1 (BioGRID) [PMID 35271311]; NAV1 (IntAct/BioGRID) [PMID 27173435]; NF1 (IntAct/BioGRID) [PMID 27173435]; NUDT18 (IntAct/BioGRID/HPRD) [PMID 16189514, 31515488]; PHLDB2 (IntAct/BioGRID) [PMID 27173435]; PLEKHA7 (IntAct/BioGRID) [PMID 27173435]; PPM1H (IntAct/BioGRID) [PMID 27173435].
NADK interacts with RALGPS2 (IntAct/BioGRID) [PMID 27173435]; RASAL2 (IntAct/BioGRID) [PMID 27173435]; RBM42 (IntAct/BioGRID) [PMID 28514442]; RTKN (IntAct/BioGRID) [PMID 27173435]; SDCBP (IntAct/BioGRID) [PMID 25416956, 31515488, 32296183]; SERPINA10 (BioGRID) [PMID 33961781]; SFN (IntAct/BioGRID) [PMID 36931259]; SH3PXD2A (IntAct/BioGRID) [PMID 27173435]; SIPA1L1 (IntAct/BioGRID) [PMID 27173435]; SRGAP2 (IntAct/BioGRID) [PMID 27173435]; SRPK2 (BioGRID) [PMID 26167880]; SRSF12 (IntAct/BioGRID) [PMID 27173435]; SYDE1 (IntAct/BioGRID) [PMID 27173435]; TESK2 (IntAct/BioGRID) [PMID 27173435]; TGOLN2 (BioGRID) [PMID 35696571]; TIAM1 (IntAct/BioGRID) [PMID 27173435]; TOP3B (BioGRID) [PMID 35748872]; USP21 (IntAct/BioGRID) [PMID 27173435]; YWHAB (IntAct/BioGRID) [PMID 24255178, 28514442, 33961781, 35271311, 36931259]; YWHAE (IntAct/BioGRID) [PMID 17979178, 36931259]; YWHAG (IntAct/BioGRID) [PMID 15324660, 17353931, 28514442, 33961781, 35271311, 36931259]; YWHAH (IntAct/BioGRID) [PMID 17979178, 28514442, 33961781, 35271311, 36931259]; YWHAQ (IntAct/BioGRID) [PMID 15161933, 28514442, 33961781, 36931259]; YWHAZ (IntAct/BioGRID) [PMID 15161933, 17353931, 28514442, 33961781, 36931259]; ZBTB21 (IntAct/BioGRID) [PMID 27173435].
NADK interacts with ZNF638 (IntAct/BioGRID) [PMID 27173435].